Organism: Mus musculus
Source: miEAA, miRBase Seed family mature

microRNAs (1):
mmu-miR-6936-5p

microRNA set: UGAGCCA
